Therapeutic Target Database, clinical trial target

Drugs by highest clinical status
Phase 2: Vasoactive intestinal peptide (antagonist)
Investigative: helodermin (agonist); PACAP-27 (agonist)

Function: This is a receptor for vip. The activity of this receptor is mediated by G proteins which activate adenylyl cyclase. The affinity is vip = pacap-27 > pacap-38.
Class: GPCR secretin
Synonyms: Vasoactive intestinal peptide/pituitary adenylate cyclase activating polypeptide receptor-1; Vasoactive intestinal peptide receptor 1; VPAC1; VPAC-1; VIPR1; VIP-R-1; Pituitary adenylate cyclase activating polypeptide type II receptor; PACAP-R-2; PACAP type II receptor
Gene: VIPR1
Target: Vasoactive intestinal polypeptide receptor 1 (VIPR1)
